rRNA (adenine) methyltransferase activity
Drosophila melanogaster, Gene Ontology annotations

Catalysis of the reaction: S-adenosyl-L-methionine + rRNA = S-adenosyl-L-homocysteine + rRNA containing methyladenine.

Identifier: GO:0016433
Parent terms: is a rRNA methyltransferase activity
Child terms with annotated genes: rRNA (adenine-N6,N6-)-dimethyltransferase activity (3); rRNA (adenine-N6-)-methyltransferase activity (2); rRNA (adenine-N1-)-methyltransferase activity (1)
Aspect: molecular function
Evidence codes: ISS sequence or structural similarity

Genes annotated directly (1):
- CG7137 (uncharacterized protein): enables, ISS

Further genes annotated to more specific terms (5):
CG11837, CG12863, Mettl5, mtTFB1, mtTFB2
